regulation of protein kinase A signaling (GO:0010738)
Rattus norvegicus, miEAA, GO Annotations indirect mature

microRNAs (3):
rno-miR-543-5p, rno-miR-290, rno-miR-26b-5p
